Set: Senile Plaques
Species: Homo sapiens
Database: Enrichr library DisGeNET
Set type: genes associated with a disease
Resource: https://www.disgenet.org

Genes (300):
HSPB2, SH2D1A, CTF1, PABPC4, CCND1, NEU1, MX1, APBA2, CD33, NRDC, PSEN2, MTAP, TSPO, PSENEN, PTGS1, TCL1B, MMP14, APH1A, PZP, GTF2H1, SEMA6A, CETN1, FSIP1, IL13, SYP,
NUP62, OLR1, PIEZO1, NT5C1A, COL25A1, DAD1, VLDLR, MIR132, MMP2, SIRT5, STMN2, IL4, TLR4, UBB, CD2AP, GNAI1, TREH, ABCC4, ABCG2, SEPTIN1, PIN1, HPGDS, APBB1, HSPB8, CD177,
SORL1, YY1, C9orf72, MT3, ALOX5, IL1A, RELN, TGFB1, FLAD1, GIP, OLFM1, PTGDS, NUDT11, BDNF, NGF, HSPB6, FURIN, GLUL, OPN1LW, CEBPD, ACE, PTPRC, MELTF, PSAP, IL10,
BACE2, ABCA1, BRCA2, S100A6, SPEN, PARP3, CD68, HOOK2, PTGS2, CYP2B6, DSCAM, IL6, S100A9, DKK1, CSF2, BGN, HDAC3, SOD2, APOB, RAB3A, BACE1, CHRM3, SCFV, GPI, CRP,
GRN, CETP, SIRT6, KHDRBS1, LPL, APP, SEZ6L2, TREM1, IGF2, STK16, BCHE, SUCLA2, CYP27A1, CDKN2A, SNCA, HOOK1, CTSK, MPO, HTR2A, FLOT1, PKLR, HSP90AA1, REEP5, SDS, CALB1,
ADAP1, APOE, TMEM176B, LRP2, PTGDR, TNFSF12, AIF1, CTSD, WNK1, FPR2, SLC25A14, THBS4, ITM2B, AGER, AKR1C4, APLP1, POLD1, ENG, SYN1, TDO2, ATCAY, S100A8, C20orf181, FLT1, VIM,
CTSZ, FZD5, ALB, SLC39A1, TTR, LIF, S100B, TARDBP, PRKCE, ZGLP1, SEPTIN2, HOOK3, MAOB, DCN, CYP46A1, GCG, PDGFRB, SERPINH1, TF, ALOX5AP, SYPL2, APOA1, LDLR, MAPT, IGF1,
IGH, TAOK2, PCBP4, SQSTM1, HTT, CASP3, VSNL1, CDR1, SLC30A3, ADAM10, PSEN1, HMOX1, APBB2, CREBBP, VWF, HSD17B10, CLU, MIR21, NLRP1, SERPING1, FN1, IDE, PDYN, RMDN2, TREM2,
CAST, SLC25A1, PLG, EGR1, THY1, PPARGC1A, UBE3B, IL1RN, DCTN4, UBE3A, PPARG, RUNX1T1, TYRP1, TSHZ1, DDR1, S100A1, C5AR1, EIF2AK2, LTA4H, CASP6, MMP9, PAWR, SMUG1, ABCA7, RCAN1,
PAG1, MBP, YWHAQ, BRCA1, USF1, EIF4E, LGALS3, CERT1, LAMC2, CNR2, XPNPEP1, SDF4, ENO2, APCS, IFNG, ABCC8, LRP1, TNF, RMDN3, ABCB1, NCSTN, GPC1, HSPB1, MAP2, TFEB,
MAPK14, EHMT1, DUSP26, RIMS2, WNT5A, XK, PRNP, TRE-TTC3-1, IL1B, TFDP1, C1D, SYNJ1, SERPINA3, GAB2, CD40LG, HSD11B1, CCL2, GLP1R, GAP43, CCL5, HSPB3, CCR2, SERPINE1, CDA, MME,
CASP1, SYBU, NDRG2, MT-CO1, ICAM1, CHRNA4, ACHE, ABCC11, HTRA1, CTSB, MIR107, GFAP, HSH2D, CDK1, SOD1, MT-CO2, OGA, ATG16L1, RMDN1, METAP2, PON1, CHAT, APLP2, A2M, SLC7A11
